# Abnormal Organ Of Corti Supporting Cell Morphology MP:0004300

Organism: Mus musculus
Source: Enrichr library MGI Mammalian Phenotype Level 4 2024
Set type: genes associated with a phenotype
Resource: http://www.informatics.jax.org/

Genes (12):
Osbpl2, Tmc1, Tbx1, Lama2, Tmem43, Hgf, Spry2, Fbxo2, Slc12a2, Gas2, Pcdh15, Celsr1
